# TG(22:5(7Z,10Z,13Z,16Z,19Z)/20:2n6/22:5(7Z,10Z,13Z,16Z,19Z))

Organism: Homo sapiens
Source: Harmonizome dataset HMDB Metabolites of Enzymes
Set type: metabolite
Association: protein-metabolite associations by manual literature curation
Measurement: association by literature curation

Genes (34):
- LIPG (lipase G, endothelial type)
- PNPLA4 (patatin like domain 4, phospholipase and triacylglycerol lipase)
- MOGAT3 (monoacylglycerol O-acyltransferase 3)
- LIPC (lipase C, hepatic type)
- CEL (carboxyl ester lipase)
- APOA5 (apolipoprotein A5)
- SLC27A1 (solute carrier family 27 member 1)
- CES1 (carboxylesterase 1)
- LIPE (lipase E, hormone sensitive type)
- MGLL (monoglyceride lipase)
- APOA4 (apolipoprotein A4)
- PNLIP (pancreatic lipase)
- LIPA (lipase A, lysosomal acid type)
- CPT1A (carnitine palmitoyltransferase 1A)
- DGAT2 (diacylglycerol O-acyltransferase 2)
- LPL (lipoprotein lipase)
- PLB1 (phospholipase B1)
- PNLIPRP1 (pancreatic lipase related protein 1)
- PNLIPRP2 (pancreatic lipase related protein 2 (gene/pseudogene))
- CETP (cholesteryl ester transfer protein)
- CPT2 (carnitine palmitoyltransferase 2)
- P4HB (prolyl 4-hydroxylase subunit beta)
- APOA1 (apolipoprotein A1)
- APOB (apolipoprotein B)
- PNPLA3 (patatin like domain 3, 1-acylglycerol-3-phosphate O-acyltransferase)
- MTTP (microsomal triglyceride transfer protein)
- MOGAT2 (monoacylglycerol O-acyltransferase 2)
- MOGAT1 (monoacylglycerol O-acyltransferase 1)
- LIPF (lipase F, gastric type)
- CPT1B (carnitine palmitoyltransferase 1B)
- CD36 (CD36 molecule (CD36 blood group))
- APOE (apolipoprotein E)
- DGAT1 (diacylglycerol O-acyltransferase 1)
- APOC3 (apolipoprotein C3)

Link: http://www.hmdb.ca/metabolites/HMDB55855
